ZIC3 (Zic family zinc finger 3)
Homo sapiens, ChEA3 tissue library, brain

Content: genes co-expressed with the factor in samples of this tissue

Co-expressed genes (300):
ZNF423, NR2F1, ACTG1, ZIC1, GOLGA2P7, VANGL2, LLGL1, TEAD2, WLS, EFNA2, TSPAN11, DCHS1, TRIM28, IGFBP2, TUBB2B, IGFBPL1, NOTCH3, PTN, CRB2, DDR1, NES, CRABP1, CD24, KIRREL2, MSI1,
FGFBP3, ODC1, EEF2, TCF3, NR2F2, CD276, H1-10, OR11M1P, RPS4X, DIO3, SQLE, TMSB4X, GPC4, PLPPR3, DPPA5, TTYH3, YBX1, CTNNB1, ISYNA1, NONO, AXIN2, MTCO1P40, DBN1, DCC, GDF10,
IFITM2, RGMB, TUBB, FADS2, HS6ST1, ZIC5, HNRNPC, IFITM3, ROBO3, CXCR4, MAP6, PHF6, DPYSL3, RP11-214N15.5, OR51C1, IL17RD, WNT8B, EFNB1, GPC2, MAGED1, RPL30, IGSF3, MARCKSL1, ECEL1P3, TUBB3,
DNMT3B, PTBP1, KDM6B, H4C4, ZNF521, H2BC12, C1QL4, PTPRS, EEF1G, DPYSL5, SLC25A6, H2BC11, INSM1, EEF1A1, H2BC4, MAGED4B, MMRN1, NMS, RP5-1155K23.4, EPHB2, MN1, PTMS, MKNK2, NXN, RPS4XP22,
DRAXIN, TMED10, CCR12P, TBC1D16, TNPO1, ZIC4, CARHSP1, RPS17, RALY, EFNB3, H2BC5, ODF2, H2BC14, DOT1L, RPL4, TRAF4, H3C2, BMF, FSCN1, ADAMTS7, MTA2, SH3BP4, LMNB2, RCOR2, ILDR2,
CACNA1H, SDK2, RARRES2, TXNIP, H3C8, ZNF48, FNBP1L, LRRC3C, SEMA6A, SH3PXD2B, PHC2, MSX2, BAG6, CCNG1, GNAI2, OLIG3, PGD, H2AC14, PPP1R18, CASZ1, ADGRG1, EVX2, H2BC9, KLHDC8B, IPO5,
CHD4, EPB41, SCRT2, SEPHS1, HMGCS1, PRMT1, MAB21L2, HNRNPUL1, CPXM1, METTL9, HMGB3, EIF4A1, MMP15, ILF3, SOX2, FASN, NOTCH1, PRDX4, ECEL1P1, KDELR1, NREP, DNALI1, MAGED4, ID2, TCEAL9,
FZD1, LAPTM4B, RP11-483E23.9, UBA1, FAM90A28P, EIF3F, ZFTA, MAB21L1, CACNG4, CLIC1, ZIC2, CNTFR, EIF1AX, ZMIZ1, FGFR1, JPT2, PIR, PASD1, DDAH2, ERBB2, SBK1, BTF3, ZFAND3, TTYH1, PCDHB2,
SLC25A5, KHSRP, MTRNR2L13, GNB2, RPL6, H2BC8, RPL14, PTTG1IP, PLXNA1, H2AC8, MAD2L2, H4C11, RBM12, ARL5B, MEST, H2BC13, IGLON5, MSMO1, H2BC10, SMARCB1, AFDN, NRAS, PODXL, IGF2BP1, UBE2I,
HCFC1, EPHA3, H3C10, H3C7, ID3, PCBP2, YAP1, CELSR1, TRH, H2AC7, PHF21B, JPT1, H2AC6, FOXP4, SPZ1, CDH24, H3-3A, GPR153, WNT7B, LTBP4, NKX1-2, PTK7, SRSF1, AGBL5, FBN2,
SUMO2, SEC61B, OR8K4P, RPL29, TMPO, AC062016.3, RP11-498E11.2, EBF3, PDIA5, BAGE5, RPS20, DLG5, MAGED2, AP1S2, SORCS2, FGF4, SF1, EIF4G2, SERBP1, KDM1A, RPS7, GNG5, DEFB133, HMGCR, HDAC2,
RP5-831C21.1, RAG1, RP11-547M24.1, H2BC21, SMO, PPDPF, CHST3, BOC, CTNNA1, SELENON, UBE2E3, TCN2, RPS10, H2BC17, KHDRBS1, RGS16, SRRM2, APH1A, OST4, RP11-510M2.4, ZNF608, RP11-434H6.2, ANP32A, VIM, RPL24
